Compounds and their targets, DGIdb
Organism: Homo sapiens

TILFRINIB: PTK6 (inhibitor; GuideToPharmacology)
COFETUZUMAB PELIDOTIN: PTK7 (TTD)
THYMALFASIN: PTMA (TdgClinicalTrial)
JMS-053: PTP4A3 (inhibitor; GuideToPharmacology)
ISOBAVACHALCONE: PTPN1 (DTC)
LICOAGRODIN: PTPN1 (DTC)
REL-HUEAFURANOID A: PTPN1 (DTC)
LIPIDYL PSEUDOPTERANE A: PTPN1 (DTC)
FLUORESCEIN DIPHOSPHATE: PTPN1 (DTC)
LICOAGRONE: PTPN1 (DTC)
GLISOFLAVONE: PTPN1 (DTC)
ALDISIN: PTPN1 (DTC)
3-CHLOROBENZOPEROXOIC ACID: PTPN1 (DTC)
LIPIDYL PSEUDOPTERANE D: PTPN1 (DTC)
MOROLIC ACID: PTPN1 (DTC)
2-CARBOPEROXYBENZOATE: PTPN1 (DTC)
1,2-DIHYDROXYNAPHTHALENE: PTPN1 (DTC); PTPRC (DTC)
TILUDRONIC ACID: PTPN1 (TEND, TdgClinicalTrial); IL1B (PharmGKB); MMP2 (inhibitor; GuideToPharmacology)
IONIS-PTP1BRX: PTPN1 (TTD)
KQ-791: PTPN1 (TTD)
TTP-814: PTPN1 (TTD)
ISIS 113715: PTPN1 (TdgClinicalTrial)
TEGEPROTAFIB: PTPN1 (inhibitor; GuideToPharmacology)
COMPOUND 182 [PMID: 37500611]: PTPN1 (inhibitor; GuideToPharmacology)
HPN: PTPN1 (inhibitor; GuideToPharmacology)
I-C11: PTPN1 (inhibitor; GuideToPharmacology); PTPN22 (inhibitor; GuideToPharmacology)
NC1: PTPN1 (inhibitor; GuideToPharmacology); PTPN22 (inhibitor; GuideToPharmacology)
TRODUSQUEMINE: PTPN1 (inhibitor; GuideToPharmacology, TTD, TdgClinicalTrial)
4-HYDRAZINYLBENZENESULFONIC ACID: PTPN11 (DTC); PTPN6 (DTC)
STIBOGLUCONATE: PTPN11 (TdgClinicalTrial)
BATOPROTAFIB: PTPN11 (inhibitor; ChEMBL, GuideToPharmacology, TTD); ALK (JAX-CKB); ROS1 (JAX-CKB)
MIGOPROTAFIB: PTPN11 (modulator; GuideToPharmacology)
COMPOUND 8A [PMID: 23713581]: PTPN22 (inhibitor; GuideToPharmacology); PTPRM (inhibitor; GuideToPharmacology)
BDBM50054344: PTPN6 (TTD)
RAZUPROTAFIB: PTPRB (inhibitor; ChEMBL, GuideToPharmacology, TTD); TEK (TTD)
COMPOUND 13E [PMID: 16759857]: PTPRB (inhibitor; GuideToPharmacology)
RECOMBINANT HUMAN THROMBOPOIETIN: PTPRC (NCI); ITGB2 (NCI)
Anti-CD45 mabs: PTPRC (TTD)
LM-CD45: PTPRC (TTD)
IODINE I 131 APAMISTAMAB: PTPRC (TTD)
